Organism: Homo sapiens
Source: Enrichr library IDG Drug Targets 2022
Set type: protein targets of a drug or compound
Resource: https://drugcentral.org/

Genes (18):
SLC6A2, DRD2, CHRM2, HTR7, HTR3A, ADRA1A, HRH1, HTR2C, DRD3, HTR1A, HTR2A, CHRM1, ADRA1B, ADRA2B, ADRA2A, ADRA1D, ADRA2C, DRD1

Gene set: Mirtazapine
